GO term: cytidine transmembrane transporter activity
Species: Canis lupus familiaris
Database: Gene Ontology annotations
Description: Enables the transfer of cytidine, cytosine riboside, from one side of a membrane to the other.
Identifier: GO:0015212
Parent terms: is a pyrimidine nucleoside transmembrane transporter activity
Aspect: molecular function
Evidence codes: IEA electronic annotation

Genes annotated directly (3):
- SLC29A3 (solute carrier family 29 member 3): enables, IEA
- SLC29A1 (solute carrier family 29 member 1): enables, IEA
- SLC29A2 (solute carrier family 29 member 2): enables, IEA
